ATP-dependent polyribonucleotide 5'-hydroxyl-kinase activity
Schizosaccharomyces pombe, Gene Ontology annotations

Catalysis of the reaction: ATP + 5'-dephospho-RNA = ADP + 5'-phospho-RNA.

Identifier: GO:0051736
Synonyms: ATP-dependent polyribonucleotide kinase activity; ATP-dependent RNA kinase activity
Parent terms: is a ATP-dependent polynucleotide 5'-hydroxyl-kinase activity
Aspect: molecular function
Evidence codes: ISS sequence or structural similarity

Genes annotated directly (1):
- SPOM_SPAC22H10.05C (cleavage and polyadenylation specificity factor complex subunit): enables, ISS
